Organism: Candida parapsilosis CDC317
Source: Gene Ontology annotations
Aspect: biological process
Evidence codes: IEA electronic annotation

Genes annotated directly: acts upstream of or within, IEA (10):
- AHP2 (Ahp2p)
- CAP1 (DNA-binding transcription factor)
- CPAR2_101980 (uncharacterized protein)
- CPAR2_103850 (uncharacterized protein)
- CPAR2_205130 (ubiquitin-specific protease)
- CPAR2_402640 (peroxiredoxin family protein)
- HOG1 (mitogen-activated protein kinase)
- PTC6 (type 2C protein phosphatase)
- TRP99 (Trp99p)
- YBP1 (Ybp1p)

Further genes annotated to more specific terms (9):
CCS1 OLE1 CPAR2_404840 CPAR2_207780 SOD2 TRX1 TRR1 CPAR2_603150 GLR1

GO term: cellular response to oxidative stress
Any process that results in a change in state or activity of a cell (in terms of movement, secretion, enzyme production, gene expression, etc.) as a result of oxidative stress, a state often resulting from exposure to high levels of reactive oxygen species, e.g. superoxide anions, hydrogen peroxide (H2O2), and hydroxyl radicals.
Identifier: GO:0034599
Parent terms: is a response to oxidative stress; is a cellular response to chemical stress
Child terms with annotated genes: cellular response to reactive oxygen species (9)
